Mental retardation X-linked Brunner type
Homo sapiens, Enrichr library Rare Diseases AutoRIF ARCHS4 Predictions

Set type: genes associated with a disease
Resource: https://amp.pharm.mssm.edu/geneshot/

Genes (200):
ABAT, ABI2, ACSS3, ADCY6, ADGRA3, ADGRL2, AFDN, AFF4, AGAP1, ALDH6A1, ALDOB, APBB2, APP, AQP1, ARHGAP21, ARHGAP35, ARHGAP5, ARHGEF12, ARNT2, ATN1, ATP1A2, ATP1B2, ATRN, B4GALNT4, BCL9,
BMPR2, BOC, C1orf115, C2orf72, CACHD1, CADM4, CASK, CBX5, CDC42BPB, CDC42EP4, CDH2, CDON, CELSR2, CES2, CLASP1, CLCN3, CLIP3, CMBL, CNN3, CNTFR, COL2A1, COL4A6, CORO2B, CRB2, CREB3L3,
CTNNB1, CTNND1, CTNND2, CYP2C18, CYP2J2, CYP4F2, DAB2IP, DAG1, DCHS1, DDR1, DDX17, DOCK1, DOCK7, DTNA, DTX4, DYNC1LI2, EFNB1, EFNB2, EIF4EBP2, EPHA7, EPHX2, EPN2, EXOC6B, FADS2, FAM168A,
FAT4, FGFR2, FOXG1, FZD3, GATM, GBA3, GNA11, GOLM1, GPC6, GPM6B, GPRC5B, GTF2I, GTF2IP4, HEPH, HIPK2, HMGCS1, HSDL2, IGFBP2, IL17RD, KIF1B, LIFR, LIMCH1, LRIG1, LRP2, LRP4,
LRP6, LRRN1, MAGED1, MAGED4B, MARCKSL1, MATN2, MEGF10, MEGF8, MID1, MIMS2, MMP15, MOGAT2, MPDZ, MTARC2, MTCL2, MTTP, MYH10, MYO6, NCKAP1, NDFIP1, NEDD4L, NEO1, NEURL1B, NFE2L1, NFIX,
NLGN2, NPAS3, NR2F1, NYNRIN, OBSL1, OTC, PAFAH1B1, PCK1, PLCH1, PLXNB1, POU3F3, PRRC2B, PRXL2A, PTGFRN, PTN, PTPN13, PTPN21, PTPRD, PTPRF, PTPRG, PTPRM, PTPRS, QKI, SALL2, SCARB2,
SCRN1, SDC3, SDK1, SDK2, SELENOP, SEMA5B, SEPTIN2, SETBP1, SHROOM3, SLC22A23, SLC28A1, SMO, SMOC1, SORBS1, SORBS2, SOWAHB, SOX1, SOX3, SOX9, SPAG9, SRGAP3, STOX2, SYT11, TENM3, TENM4,
TJP1, TLN2, TMEM47, TMEM98, TMTC2, TSPAN11, TSPAN18, TSPAN3, TTYH1, USP22, USP54, VANGL2, WASF3, WDFY3, WLS, WNK2, WSCD1, XPNPEP2, ZIC1, ZNF423, ZNF462, ZNF532, ZNF618, ZNF664, ZNF704
